# PMC6547541-13059 2019 1713 MOESM2 ESM.xlsx-PageRank DN-Unnamed 94

Organism: Homo sapiens
Source: Enrichr library Rummagene signatures
Set type: gene sets mined from supplementary tables of open-access papers
Resource: https://rummagene.com/

Labelled down (17):
- TCF7L1 (transcription factor 7 like 1)
- ZNF710 (zinc finger protein 710)
- PATZ1 (POZ/BTB and AT hook containing zinc finger 1)
- ZBTB16 (zinc finger and BTB domain containing 16)
- TRIB2 (tribbles pseudokinase 2)
- TRAF7 (TNF receptor associated factor 7)
- TRIM8 (tripartite motif containing 8)
- RNF40 (ring finger protein 40)
- ZNF420 (zinc finger protein 420)
- ZBED6 (zinc finger BED-type containing 6)
- SMAD1 (SMAD family member 1)
- VTN (vitronectin)
- MET (MET proto-oncogene, receptor tyrosine kinase)
- TIPARP (TCDD inducible poly(ADP-ribose) polymerase)
- MTA2 (metastasis associated 1 family member 2)
- SPRED2 (sprouty related EVH1 domain containing 2)
- U2AF2 (U2 small nuclear RNA auxiliary factor 2)

Study: PMC6547541
